Organism: Homo sapiens
Source: ChEA3 tissue library, skin
Content: genes co-expressed with the factor in samples of this tissue

Co-expressed genes (300):
HOXB5, HOXB4, HOXB6, HOXB3, HOXB8, HOXB7, HOXC6, FGFRL1, TGFBI, HOXC5, FOXD1, CGB3, HOXC8, TGFB1, HCN2, APCDD1L, MC4R, HOXD4, AC009336.19, LOXL2, LMF2, INPPL1, FKBP10, EN1, ARHGDIA,
GALR2, CTB-60B18.6, PRKCSH, MXRA7, CFL1, BMP1, DRP2, PCBP4, GPAA1, HOXC4, AKT1S1, PENK, RP11-564P9.1, NKX6-1, PLOD3, LOX, SERPINH1, C11orf24, WIZ, TP53I13, RP11-56M3.1, ARFGAP1, U2AF2, LRFN4, PRKACA,
PLOD1, SCG2, GDI1, TOR1B, SERPINE1, RAB5C, SCAF1, SF3B4, B4GALNT1, TMEM240, SZRD1, NCDN, SCARF2, BAX, POFUT2, FAM219A, HM13, SLC4A2, MGAT4B, GNAS, YKT6, NLGN2, UBE2M, INO80E, CHPF,
ERGIC1, PTMS, CCDC106, PHC2, SYDE1, ITGA5, SRM, RP11-834C11.12, RBM42, SPARC, CDC37, KLHL17, PPP1R9B, SSBP4, FAM89B, PPP6R1, NCLN, ZNF653, IKBIP, CDIPT, CLPTM1, HSD17B1P1, ADAMTSL1, RP4-740C4.5, COL5A1,
ANXA6, SF3A2, GALNT10, DOK1, TRIM3, EMILIN1, DAP, LL0XNC01-240C2.1, ZBTB45, TUBB3, GNAI2, STEAP3, LTBP3, RAB35, FZD8, TWF2, FAM50A, SLC39A7, PPP1R12C, FN1, PRPS1, GNA11, SDF4, CTDNEP1, ABHD12,
CD151, RAVER1, ATAD3A, CGB5, GLI4, PKM, COTL1, RTL8C, IRF2BP1, RCN3, PTOV1, HSF1, GPR137, PACS1, SCYL1, SENP3, MAF1, STARD3, P3H3, MAZ, LTBP2, CAPNS1, CTB-60B18.10, PRR7, CGB2,
TAOK2, RCN1, LHB, CYB5R3, SART1, TSSK5P, GANAB, CREB3L1, EDIL3, FHOD1, SLC39A13, USP5, DRAP1, CLPTM1L, ZNF358, FXR2, GALNT2, SEC61A1, RIPOR1, CUEDC1, RASA3, MLLT1, MBD3, RNF40, PRPF19,
MTCH1, ARHGEF2, ITGA11, MBOAT7, MYDGF, RTL9, HAPLN1, PTPRN, RXRB, ADCY6, NUCB1, DAPK3, RP11-326A19.5, AJM1, CRTAP, POGLUT2, SH3BP5L, CTB-50L17.10, QSOX1, RRS1, VIM, RIC8A, MEPCE, PCDHB6, PKN1,
POFUT1, CENPB, SAMD1, UBE2S, SLC52A2, BAG6, ANKRD52, SRRT, AKT1, ELK1, ATN1, DLG4, CCDC86, AC006449.1, AC006449.2, CLTA, PFN1, LRP3, DTX3, LASP1, SRPX, ZNF428, SORBS3, SLC38A10, C11orf68,
WDR46, NUDC, FAM222A, LCN1, PEA15, RP11-216L13.17, NDOR1, MCRIP1, KLC2, DDN, CTHRC1, GOLM1, EIF5A, DPY19L1, KCTD17, KRT8P12, TSSK6, BOP1, PDLIM7, HGS, PCDHGC3, RFLNA, IRAK1, FKBP8, TBC1D10B,
CALM3, RP11-80H5.5, B3GALT6, P3H1, PLPPR2, POLDIP2, AP2M1, UBTD1, P4HB, MAN1B1, LIME1, RAB1B, CHPF2, TNFRSF10D, GSK3A, RFNG, PIK3R2, NCS1, RECQL4, DOHH, LRRC45, UBTF, COL5A3, URM1, CDK4,
PES1, TMUB1, AFAP1, ZNF865, GYS1, TAGLN2, RAB11FIP3, RIN3, OGFR, UBFD1, GNB2, SPATA25, TSLIG3A, PCDHB7, PSKH1, LZTS2, TEX261, EMP3, CIZ1, MAGED4B, LRRC24, ATP13A1, RRAGA, PCGF2, UBE2J2

Transcription factor: HOXB2 (homeobox B2)
